# ZNF615 (zinc finger protein 615)

Organism: Homo sapiens
Source: ChEA3 tissue library, breast
Content: genes co-expressed with the factor in samples of this tissue

Co-expressed genes (300):
ZNF844, BKGD, ZNF329, ZNF432, ZNF626, CFAP418, ZNF28, ZNF614, ZNF616, ZNF613, ZNF528, XRN1, NPAT, ZNF525, POLK, ZNF550, HFE, ZNF345, CEP44, ZNF264, CRIPTO, DUSP19, ZNF577, ZNF559, ZNF701,
ZFAND4, ZNF320, ZNF441, SAXO2, NEK4, ZNF611, ZFP14, ZNF702P, ZNF808, CCDC91, ZNF43, TMEM67, SSBP2, TTLL7, ZNF605, ZNF175, SLC35A3, CEP112, ZNF440, ZNF726, ZNF880, CATSPERB, LRRC37B, ZNF836, CTDSPL2,
ZNF763, SUOX, APAF1, SENP7, ARSK, DBT, ZNF549, ZNF765, THAP6, PAPOLG, VPS8, KCTD6, CDH7, LRRC57, CCDC127, TBXA2R, AEBP2, SORL1, AKAP5, SLC25A16, TMEM106B, SPEF2, ZNF599, RP11-386I23.1, RP11-480I12.9,
KLHL24, ANGEL2, STK4, ANKS4B, ZNF383, TEX9, IFT80, ZNF619, ALG10B, SP4, AMD1P4, ZNF606, ZNF544, ZNF684, BLTP3B, ZNF225, NANOGP1, ZNF558, FAM74A4, TBL1XR1, ZNF677, CFAP263, ZNF846, ZNF681, SETDB2,
ZNF468, TAPT1, KIN, IRAK1BP1, ZNF69, QTMAN, IPO5P1, PMCHL1, ZNF674, STRN3, ZIK1P1, ABHD18, GVQW1, CREBRF, HACE1, CD96, PRDM14, RHOT1, ZNF321P, CTD-2245F17.3, ZNF841, CRTAM, ZNF350, ZNF396, ATP8A1,
ZNF829, SULT1C4, CEP70, RICTOR, SANBR, SSH2, CD28, SPG11, ZNF260, TMEM52B, AICDA, MDS2, PIK3C3, SLC25A34, RAB33B, TAOK1, TMC1, CRPPA, TCTN2, ZNF876P, RP11-805L22.2, TMEM41B, TAB3, PDE6A, ZNF347,
RP11-58E21.1, RP1-283E3.4, ZNF439, NR5A2, IL12RB1, MTCO1P25, ATP1A4, KCNRG, ZNF486, ZNF234, CEP76, CPEB4, SLC36A2, ZNF136, RP11-226E21.4, HOGA1, HCAR1, BCL2L15, RP11-644F5.10, ZSCAN12, ASPA, SPIB, TRIM69, SECISBP2L, OVCH1,
CEACAM8, CLHC1, KLHL6, TBC1D15, RSPH3, DYDC1, ZNF665, NLRP12, PYHIN1, PHKB, CHORDC1, KLF8, FMO5, TSPAN10, FAM151B, RAD9B, LZTFL1, PRND, DNAL1, HSPE1P10, RP11-124D2.7, ZNF417, CASP8, IQGAP2, RP11-56P9.10,
GTF2IP11, ZNF736, MRE11, ZNF772, FBXO48, ZNF556, DPH6, INTS4P1, MORC3, CD7, XPNPEP3, LGALS9C, ELMO1, INPP5B, ZNF716, TXNDC16, CCDC158, FER1L6, ST18, PTGR2, NUDT4, ZNF713, CLNK, CRYZL1, STAT4,
ZNF583, ELOCP33, ZNF420, TUBGCP4, CD46, ZNF154, ICE2, PATL2, AS3MT, LRTOMT, AC016712.1, SATB1, PRKAA1, TMEM210, ERO1B, LMLN, RP4-675G8.3, AP4S1, RP11-848P1.9, DCUN1D2, FAM153B, ANKRD42, MGAT4EP, CCDC150, ACKR2,
ZNF208, CCPG1, ANKRD44, ZNF667, PCDHGA5, CCDC30, GPR82, FOXL2NB, LRRC19, MAGIX, ARHGEF38, MORN3, CA14, UPK1B, CYP17A1, TSGA13, CYSLTR1, LRRC37A9P, LRRN4CL, CCL16, IDO2, ZNF639, ATP8B3, ZNF835, ZNF419,
TM2D1, ZNF761, RP11-307A17.2, CYP2F1, GTF2IP7, SLC16A10, ZNF253, SLC51A, NPHP1, BCLAF3, ZNF197, MKRN9P, ZNF280D, AC093642.5, SPATA6L, CTD-2331H12.8, TRAV14DV4, DNAI4, RP11-44D5.1, EEF1AKMT3, ATF7IP, SPACA9, AMN1, TTC14, SPAG16
